# L-glutamine secretion

Organism: Mus musculus
Source: Gene Ontology annotations
Aspect: biological process
Evidence codes: IDA direct assay; IEA electronic annotation; ISO sequence orthology; ISS sequence or structural similarity

The controlled release of glutamine by a cell.

Genes annotated directly (2):
- Slc1a5 (solute carrier family 1 (neutral amino acid transporter), member 5): involved in, ISO
- Slc38a3 (solute carrier family 38, member 3): involved in, IDA PMID:29561757; ISS; ISO; IEA

Identifier: GO:0010585
Synonyms: glutamine secretion
Parent terms: is a L-glutamine transport; is a secretion by cell
